Organism: Xenopus laevis
Source: Alliance of Genome Resources disease annotations
Evidence codes: IEA electronic annotation

Associated genes (1):
- pdzd7.L (PDZ domain containing 7 L homeolog): implicated via orthology, IEA based on PDZD7 (Hsa)

Disease: autosomal recessive nonsyndromic deafness 57
An autosomal recessive nonsyndromic deafness characterized by symmetric bilateral moderate to severe hearing loss that has material basis in homozygous or compound heterozygous mutation in the PDZD7 gene on chromosome 10q24.31.
Identifier: DOID:0111635
Synonyms: autosomal recessive deafness-57; DFNB57; HEARING LOSS, AUTOSOMAL RECESSIVE 57
Parent terms: is a autosomal recessive nonsyndromic deafness
